Organism: Homo sapiens
Source: TFLink, small- and large-scale evidence (part 2 of 3)

Targets, continued:
GPR160, PAIP2, SELENOO, ATG4D, PNO1, PHAF1, PARPBP, RNASE4, SNX7, ARHGAP42, GPSM3, WRN, CFLAR, TMEM126B, WASHC4, HAUS5, METTL4, TRPC1, NOM1, CPSF3, ARFGEF2, TLE1, CYB561D2, MICOS10, ZNF236,
CCDC142, NADK2, KAT14, NUDT4B, ZBTB42, NCOA6, SLC33A2, DEXI, USP7, PSIP1, RPS15, VAPA, ATXN7L1, FANCA, PSMD12, ZBTB37, BCL7A, GIPC1, WDR43, MRPL18, TMEM117, TMEM220, SMARCC1, IDH3G, KIF13B,
ARHGEF9, TJP2, CLNS1A, MIF4GD, GMNN, RRAGB, UCK1, GSTCD, NOC2L, NEDD8-MDP1, DLD, SARNP, ARID5A, STYXL1, FAM131B, FASTKD3, MAF, MIS18A, ELOA, YTHDC1, HIGD2A, RPL37, RAB1A, APEX1, POLE,
LRRC23, SGK1, RABEPK, ZNF10, COPZ1, DDX5, TAPT1, GFM1, FBXO8, DDX47, TOR1A, TRAPPC6A, COX5A, HDGFL3, SH2B1, SMG5, VARS1, PLA2G12A, MSTO1, ERCC2, RPL30, PRKAG1, BCS1L, ZRANB3, PPTC7,
CCDC59, PIK3CB, ZNF630, ZBTB25, PIK3AP1, PIGP, FAM53C, MVD, PIGBOS1, ANKRD37, STK38L, NAT9, CYP39A1, KRT10, SMC2, STAG1, KPNA1, NUDT6, ZMYM3, POLR1C, RNMT, ACTB, POLH, MMACHC, TMEM94,
MAFG, ERCC6L2, AEBP2, NCAPH2, USP40, PTPN18, BORA, CAB39, UBE2V1, ELMO1, TOMM5, C19orf44, DICER1, NCOA3, USP43, PLA2G15, PTPN6, COX8A, BRAP, ACTN4, EEF2, ANKRD13B, CRBN, ANKRD33B, C11orf71,
ITFG2, TTF1, DCAF11, ARFGAP2, LASP1, CARNMT1, MTMR9, ATG12, ACOT8, GPHN, VMP1, UBR1, API5, COG5, STARD6, SLC30A6, SNF8, ANKRD46, CYB561, CHTF8, SENP1, KLRG1, EIF3G, R3HCC1L, PPA2,
HYI, EFR3B, SNX4, MOCS3, ADD3, ITGB2, NR4A2, DCAF4, MAP2K3, DDI2, BNIP1, RTN4IP1, RNASEH2A, RAI1, SNX5, STRADB, ETS1, FRAT1, ITM2B, CCND1, TSSC4, MPZL3, REST, TENT5B, CHRNA5,
NOP58, KLHL12, DSN1, BROX, PARN, ZBTB10, BRAT1, SUFU, TNPO1, DENND4C, RCC1, MCTS1, TRAK2, MYO9A, TBL3, UBE2R2, EXOC6, UQCRQ, NAT10, PHF7, IPO9, ZC4H2, LARP4, BORCS8, NCBP2,
CWC27, MTRR, CASP2, RNF121, FRYL, PRKN, PTPN12, CHD6, PPIP5K2, BAG4, GGCT, NACC1, EXOSC8, USP46, NEK2, UAP1, TAF9B, VPS4A, NFRKB, SPACA6, CDK11B, PYGB, RTL10, PHF13, BOLA1,
SLC4A7, SIRT6, CFAP96, ATP13A2, HELLS, MAPK7, DAZAP2, SRRM5, CHMP2A, KLF4, RALGPS2, IL5RA, TBC1D7, PKN2, RABEP1, PSMD4, KAT2A, POLK, SH3BP4, VDAC1, CORO1C, SLC68A1, SKIC3, EIF4A1, MON1A,
ABHD13, C5orf15, EEF1AKMT3, PTK2, ZCCHC17, SAMD8, CAMK2D, VAMP7, RABGAP1, UBE2D3, FAM229B, GMEB1, APH1A, ATXN3, XPO4, HDAC8, PRDM2, REPS1, RWDD2A, NME4, FAM120C, MRPL32, NUCB2, DHX34, DAB2,
LMLN, ZDHHC24, AHSA2P, ZNF549, MFSD2B, PIGZ, GOLGB1, MEF2D, ZHX1-C8orf76, CDC42BPG, FTSJ1, DDX3X, PHIP, AP5Z1, TLCD4-RWDD3, RAP2B, ZNF789, SAXO2, KIAA1958, NME2, S100PBP, IDH3B, MLXIP, RPL7L1, UBQLN1,
TMEM135, WDR18, RPL8, ABCB4, ING3, RABL2A, PPP1R12B, NUSAP1, STIMATE-MUSTN1, CNN2, ZBTB17, AGBL3, SMAGP, SLC30A5, LATS1, HEATR1, GIGYF2, RACK1, CSK, MGRN1, SPIN1, WDR83, NCOA1, RPRD2, SEPTIN2,
CDC73, EIF3L, PHYH, NACA, SLC38A12, MARCHF5, IFT140, GDF15, TRIQK, RFC2, GGA1, PEX6, DFFA, TULP3, NUP50, FNTB, IMPA1, MED12, MAGOH, RAB3A, SIRT2, SNX6, BCKDK, NUCLEOLIN, PEX11B,
RC3H2, CHRNA7, MOB1B, USP6NL, CYP2R1, FAM161A, TSNAX-DISC1, EIF4A2, VCPKMT, ATXN7L3, ZNF316, DLX2, H2BC13, ZMYM2, INCA1, HTT, SIX5, TXNDC16, COMTD1, OSER1, KNDC1, CHMP1A, DTD1, TSEN54, PRPF40A,
TPM1, USP31, ELOVL5, KLHDC8B, SLC9D1, SMG6, RSRC2, NPW, SRP19, PRR5, MARCHF3, MSH6, LSM3, FAHD2A, PHF3, THRA, HECW2, FTSJ3, LAMC1, PABIR2, SENP5, RNF166, NYAP1, PSMC1, SFXN1,
EDEM2, FAM177A1, PLVAP, XRCC3, NPC1, EMD, TOGARAM1, MOB3A, MYH10, MATR3, DET1, RMC1, SLF2, CENPT, PTCD3, KDM4D, C3orf38, BCL9L, AMPD2, APTX, TSR1, ST8SIA4, COP1, ZNF48, STN1,
TXNDC15, PRDM8, ESF1, CLK3, INPP5F, PITPNM1, ZFP69, PBX3, STK11, SOAT1, USP13, ADSL, CCDC90B, MEA1, RPN1, SIGMAR1, RAB33B, COX15, BET1L, STPG1, HLCS, ATP11A, DVL3, NEDD4L, SSR4,
PRPS2, ZNF350, LRRC59, IFT38, CDC14A, PPP2R1B, TSPAN33, TECPR2, ABRAXAS2, DRC10, DAO, MECR, CTSD, MBNL3, CHFR, DNAAF8, WTAP, NCDN, SLC25A20, CAPZA1, BLOC1S1, POLG, MRPL12, BTBD2, NFIC,
TYRO3, GAD1, RESF1, TRIM56, NT5M, ABLIM2, CCDC47, NOPCHAP1, HDAC7, CSNK2A1, YLPM1, POM121, HSPB6, DNAJC3, SLC25A5, UBA5, ILDR2, ANO8, RHNO1, ID3, LZTS2, PSMB9, SLC16A13, MOCS2, IGFLR1,
ZBTB22, DESI1, SUMF2, TBC1D17, MRM1, TTLL3, CBX4, SCRIB, SCARB2, ATP5IF1, CCDC157, CD2BP2, DDX51, MPST, RAB4A, SELENBP1, CDV3, SLFN5, TCP1, HILPDA, PIK3R3, CCNG2, DCUN1D4, ULK1, ZMYND12,
WNT5B, TSNAX, ANKRD54, TBCC, STEEP1, KCNJ2, PPP2R5B, ANP32A, ANKH, SEC61A2, YPEL2, CPNE1, RPS27, METTL1, STRIP1, ACTR10, ATOX1, LIMD2, TGDS, ILF2, XXYLT1, KIF14, SMAD5, ALG2, GPR155,
LRR1, PIP5K1B, SLC25A1, HNRNPA1, DLL1, PRKAB1, TM2D3, AIRIM, NFKBIB, MAN2B2, HEATR5B, RTF2, MAP2K7, THAP9, N4BP2L2, DIAPH2, SUCLA2, LAMTOR3, PRPSAP2, KHSRP, DEPP1, PRKD3, MCCC2, AAGAB, SCRN3,
NKIRAS1, RRS1, ZNF575, ARL6IP5, PBX2, DOCK8, FAM120B, KDM4B, RPS18, SPATA1, FKBP15, MCTP2, KLHDC8A, ECPAS, MRPL13, KDM3B, RSBN1L, INTS7, HAPLN1, ZNF34, CDC7, ACOT9, NECAP1, SNRPA1, SLC25A19,
DIAPH3, ZBED11, BLOC1S5, FMNL1, CUTA, TOMM70, SOCS2, CTBP2, PDE4A, EPN1, COPS6, BMS1, STK33, EIF2B4, SEPTIN1, PAIP1, ZMAT1, ATG4C, SOS1, RCN2, USP36, YIF1B, IL17RA, SYT1, SRR,
TSSK3, TWNK, PNKD, PRKD2, ZNF555, THAP5, ZNRF1, SLC35D4, RIOK3, ORMDL1, SULT6B1, LYRM4, DUSP28, SPATA32, NDST2, YAF2, ANKRD12, TBC1D25, CARM1, SLC41A1, HGS, PAK1, DCAF15, KDM8, LARS2,
DST, PPT2, EEF1D, SRRM2, ANKLE1, SOX11, UCHL5, NDUFA11, PCGF5, NFIL3, KCNS3, USP11, HDAC10, PPP1R37, FOXRED2, NFE2L1, SNX2, CCND3, UROS, YEATS4, ATP5F1C, DNAJB9, UQCR10, SYDE2, IGF2BP2,
ULK4, PELI2, ZNF398, MRPL50, PROS1, DCAF1, NEDD4, BOD1, CFAP221, GIT1, DIPK2A, MSL2, BRD9, ANP32E, SLC35B2, STAU1, HPS3, SLC25A17, RABAC1, MGME1, BHLHE40, PAQR4, TMOD2, SUV39H2, PTPRA,
CAMKMT, FANCB, TCF12, RIPOR1, KDM5A, SUPT16H, SMARCA2, RIPOR3, NIFK, DHPS, UTP14A, RBL2, ATP11B, RAG1, MAPK9, TAF6L, TICRR, EFCAB14, SPIRE1, ZNF417, GPAM, APLP2, MBD3L1, MAP3K13, SYMPK,
ACOT7, MNAT1, NBEAL2, HYKK, DNAJC14, STMN1, POLR3A, SPATA17, ACP2, ESS2, RPL13, ZFAND4, EIF3F, CCDC6, ADPRM, MLLT1, ZNF302, ZNF200, ARPP21, EVI5, SEC24C, SNRPG, CPSF2, THG1L, CDK17,
CSNK2B, MRM2, PRKCQ, LRRC14, IFT122, TM9SF4, XPO1, ATG14, ASDURF, BMP4, PTTG1IP, POLR3F, POLR3D, CDK6, STX8, ATG5, ZNF251, YY1, GATAD2A, ZNF511, INSR, TEFM, PREPL, RWDD1, COXFA4,
NDUFB8, YIPF1, INAFM2, CDK1, USP9X, PAPOLA, AKAP10, CFAP410, FES, PTPRK, NUP214, ZNF699, PPIB, TRAM1, NUP98, NLN, INPPL1, FBXO28, STAT3, RNF130, GNB5, CCDC14, DMAP1, FGFR1OP2, MRPS33,
HDAC2, AUP1, WIPI2, CCT7, ABCB10, STAT6, SYNGR4, PDCD10, P2RX4, PKP4, OGFR, DPP7, SRGAP3, MCM10, ZNF165, NLGN1, SESN2, UBALD2, POLR2K, SLC2A11, SLC41A3, PLEKHG4, ISG15, SMAP1, HNF4G,
METTL5, ETV3, ZBTB20, DYRK3, GGPS1, TBC1D8, NICOL1, C12orf60, DYRK4, SPAG7, MRTFA, IFNAR2, HSBP1, RMDN3, SLC8A1, STIM2, COMMD3, RPS19BP1, CSRNP2, TBP, SNX11, ZCWPW2, MYB, DDX60L, TUBB2A,
EPAS1, ADCK1, GGH, RPP25L, BAD, TIMM8B, CWC22, NTN4, ODAD4, SUPT5H, IP6K2, DDX59, RAB11A, POLR2E, ZKSCAN4, PRH1, DDX6, KLHL28, RALY, ACTN1, TIGD6, KARS1, PRMT3, CTC1, NPRL3,
OSBPL9, POLD2, ASAH1, IFT27, MTMR10, ZNF408, IFT25, PIP4P1, SLC4A1, SLC39A9, SAFB, FAM76B, NARS1, GPD1L, PHF20, BIRC2, HMCES, SLFN13, ENOX2, ZNF557, FAF1, IFFO2, SPACA9, NFATC1, UNKL,
DDX41, TSPAN10, PARP3, MRPS30, TMEM11, MEX3C, COMMD7, DTWD2, TINF2, MCMBP, NDUFA2, EBF2, DNAJA3, LMBR1, SLC71A1, COX20, C18orf21, UBE2L6, SAMTOR, H2AC18, UROD, PER1, CTCF, MMUT, TCP11L2,
CMPK1, NVL, PRUNE1, RCOR1, PPP1R18, MCFD2, C4orf33, ZBTB43, STX6, CARINH, PNPT1, GNB1L, TMEM116, TFB1M, LUZP1, MRE11, NKAIN3, RYBP, SPAG5, CLPB, FOS, CEP104, ATXN2, DMAC2L, PTGES3,
ANKRD36, FAAP100, NMRAL1, CASK, CSNK2A2, CERT1, STOML2, YTHDC2, SLC16A10, RTEL1-TNFRSF6B, ZBTB6, ARFGEF3, HPCAL1, ZNF318, MTFMT, ADO, DHX33, SPATA13, COG3, UPF3A, RRAGD, NANOS1, EEF1AKMT2, KIF1B, SNX18,
PIN4, DAP, GPALPP1, MADD, OXNAD1, EMG1, KBTBD6, BICRAL, EFCAB7, ADAMTSL4, LYRM1, S1PR2, ARL8B, RDH13, VRK2, RPL18A, RAB2B, ZNF7, SSB, ZFYVE21, RALA, ZBED6, DTYMK, ENO1, SELENOI,
CFAP68, SPTLC1, UPRT, C16orf86, SCYL3, SAFB2, ANKRD13D, ANKHD1-EIF4EBP3, FTH1, BFSP1, TATDN1, SLC7A6OS, RFC1, TLCD4, CEP76, LDHB, MCM3, CNTD1, FBXW2, NABP1, DRAM1, PDCD2L, NEMP2, LDAH, CARD8,
RANBP9, CELSR3, TIMM17A, CECR2, GRPEL1, GTF2H4, UBP1, NDUFS6, CAPG, ELP5, ZMYND19, BRWD1, GALNT10, MYCBP2, PLD6, NSRP1, KBTBD3, PDS5B, RARG, ZNF582, CLCN3, DNPH1, ALG3, CCDC124, PPP3CB,
SUPT4H1, TIPRL, DDX39B, RBM5, ZNF517, CARS2, SYNGR2, DEK, ELP4, FUT8, MIA3, WASF2, ASAP2, CFAP53, BSCL2, COX6A1, CCDC18, DCUN1D5, SLC19A2, WDR5, DERL2, PES1, ZNF689, C8orf33, LRRC1,
UBOX5, C17orf100, CFL2, WARS2, ZNF653, CDK8, DENND4B, RAB35, FOXO3, INTS3, ZFAND2B, MIPOL1, CASP6, PIP5KL1, TIMM50, TAF8, TIGAR, VPS72, LTAP1, SRSF9, HEXIM1, PIH1D2, PLPBP, TBC1D31, LAS1L,
APP, RPL28, MRPL47, SPEN, EFNB2, ASH2L, TCEA1, URGCP, SIN3A, TMEM101, SMARCE1, SETDB1, CHST12, DOCK5, CRY2, HMBS, SLC25A32, CASP7, VCF1, AP1G2, SCMH1, EXOSC1, PACRGL, WWP2, IKZF3,
TMEM223, LUC7L3, ZCCHC14, FAM53A, ITPA, MRTO4, AASDHPPT, LEO1, SLC44A2, SUZ12, AFF4, MAP1LC3B, MLLT3, GABARAP, DNA2, RALGAPA1, FBXO22, PIGL, ZNF668, LLGL2, MARK4, RPUSD1, SLC25A42, ST6GAL1, INTS6,
QSOX2, ARSG, NAB1, ATP6AP1, RRP8, ATP5MF, ZHX1, MRRF, FAM89B, CBX8, TAF3, ZNF717, SMG1, PPP2CA, TMED9, ANKS6, LMBRD2, ZNF501, PPP1R12A, TSFM, PPP1CC, NRP1, GFI1B, RABGGTA, TADA1,
RPAIN, FBXL8, VPS13D, ITGB3BP, SETD4, ANKS3, SBF2, NAA30, BRPF3, AP1S2, DYNLL1, PSD3, AK4, TSSK6, YPEL4, ZNF695, BAX, H2BC11, AZI2, JADE1, CCDC12, RPS21, TDRD3, WBP2NL, CALHM2,
AURKAIP1, CCT8, PHF20L1, BICRA, RFWD3, TIAL1, GSK3A, TFAP2A, XIAP, PCGF1, FLT3, AGL, SRI, TMEM254, AVL9, FLNA, UEVLD, ZSCAN16, ADAT2, IDI1, ADGRV1, PRPF4, FERMT2, RBM33, ING1,
SLC40A1, PTRHD1, TFAP4, NCOA4, LACTB2, INIP, ZMAT3, PRPSAP1, MIMS2, MRPL15, ARMCX4, JOSD2, GUSB, CYB5D2, NR6A1, PRAF2, FAM220A, RNF38, PDE3A, CEP43, PRKCA, YWHAQ, MEIS1, RER1, ADPGK,
AASDH, ATAT1, ZNF583, MRPL3, H2AC12, SBF1, PAFAH1B1, DNMT3B, TMEM60, HNRNPUL2-BSCL2, CDC6, ZC3H11A, G6PD, CFAP36, TMEM35B, HSPA8, CYB5R4, FAM8A1, HK2, RAD9B, MAIP1, FYTTD1, POLR2H, NAV2, GLB1L,
ARHGEF37, MCAT, SNX3, CFAP97, ATG2A, SEC31A, PFDN4, RPS6KA5, STK24, ATPAF1, SLC35F6, P3H1, SLC25A53, LCORL, PABIR1, CREBBP, DYRK1A, OSGEPL1, NMRK1, RPS10, MAP3K7, CLIC1, CCDC28A, ARFGEF1, AIMP1,
SNRPE, SCAI, DCP1B, MEF2C, TBL1XR1, VASP, E2F5, DUSP18, RTN4R, PDSS1, RPL7A, DSE, HDAC11, SLC12A7, MBD2, CUX1, CRKL, CYP51A1, TRIP12, UBE2J2, FRMD4B, ATF6B, CREB1, ACKR2, CHKB,
KLHL27, TGIF2-RAB5IF, KICS2, URB2, CHCHD3, POC1B-GALNT4, POLR1E, REV3L, ARHGEF40, CCDC149, TMPO, GLIPR1L2, NPLOC4, RAPH1, FZD9, CCNH, TUT4, FOXM1, FASN, KIAA0232, KHDC1, ATG101, SLC39A3, PFDN5, KIRREL1,
TMEM41A, PIERCE2, NOP10, CCDC102B, FBXL13, ADGRL1, PPP1R10, MKKS, EIF3D, EZR, ICE2, AARSD1, RPLP2, CD320, CA2, GOLGA5, UBXN1, FARS2, BNC2, POM121C, PARP1, MED22, FBF1, MBD5, PACS1,
ZNF8, RGP1, TDP2, RPS25, CNIH3, HNRNPDL, RUFY1, USP20, MGLL, AKAP9, FAM184A, CALR, FAM20B, IL7, CYBA, METTL9, QRICH1, KXD1, RAN, HEATR6, TXNRD2, GPN2, HIVEP2, NSMAF, PUM2,
OSTF1, HPS1, BLCAP, GEMIN6, GDF9, FBXL19, DHRS13, BFAR, FAM3A, IFNGR2, RPS27A, MSANTD3, APBB2, RCE1, TPGS1, USB1, PSMG3, MAPDA, DMWD, DERA, PTP4A2, RAD52, RNPC3, CTDNEP1, GTF3C6,
NAPB, SNRPC, RBCK1, SNRPD3, ZBTB21, PPP5C, TMEM234, SLC9A6, CYB561A3, SUCLG1, CDC42SE2, SYNGR1, PRDM10, USP14, LYSMD2, MRS2, DGCR6L, FBXL14, INTS1, ADCK5, UPF2, CWC25, GFPT1, MIX23, AP3B2,
NTPCR, RAB5B, DOP1A, TP53I13, ANKRD11, RRBP1, SNRNP25, WIPI1, UBE3A, GOLM2, ENGASE, ASCC1, PARD3B, PSPC1, FAM107B, LY6G5C, KIFBP, H2AC6, DCBLD2, PCYT1A, SMIM10L1, ZNRF2, ATIC, MED17, AKT1S1,
RPS6KL1, TENT4A, SRSF7, SLC20A1, TBC1D32, THOC2, STRN4, SFT2D1, NOLC1, NFE2L3, THUMPD2, DLG4, ACSS3, SHMT1, VCP, AHR, RNF11, BABAM2, EIF1, ZNF687, SNUPN, ZFYVE16, CELF1, PDXDC1, ZPR1,
CHEK1, BCOR, DCP1A, ZNF543, IL23A, ATP6V1G1, PANK3, WDR89, HTATSF1, SLC35A2, TRIM65, CBFB, ACADSB, ANKHD1, TNRC6A, EML1, TTI2, C2orf68, TRMT11, PGS1, RPS27L, CHAF1B, PPP1R15B, VPS18, C22orf23,
CA5B, KCNIP2, ZNF506, HYOU1, EEIG2, PLEKHO1, KCNC4, TPCN1, UBE2O, EXOG, TOPBP1, CACNA2D1, EXOSC6, GTF3C5, PNPLA7, C17orf75, MAP3K9, EEA1, C1orf56, FAM50A, MTG1, BBX, LMBR1L, TFIP11, SIPA1L1,
TOR1AIP1, ELK4, OXSR1, CEP44, SLC27A5, ZDHHC21, CHCHD1, KLHL20, TBC1D10B, SMPD2, LANCL2, EXOSC5, ING5, SKP2, RAB27A, CLCN6, CASP9, FAHD1, KIF7, ANAPC16, IFI6, SLC27A3, PTGER4, WDR3, KLHL22,
AACS, LIAT1, GNE, NDUFAB1, TNRC6C, TTLL7, WDR82, BRD8, ZCCHC24, KSR1, LYPLA2, LRP3, METTL25B, SLC31A1, MRPL37, OCEL1, USF1, ANXA11, HR, USP21, RIT1, ZNF33B, NUP133, STARD3, C18orf32,
CNOT11, PMS1, MLST8, BBS4, CTTNBP2NL, TNFRSF8, GPR3, TBC1D19, ZNF138, RBKS, ODAD1, SMG7, LEMD2, RBM15B, CHLSN, RSRP1, OPTN, PMVK, MYNN, C1orf52, KATNAL2, ANKRD36B, SAT1, C2CD2, MED14,
SNTB2, HSF2, PEX10, FAM120AOS, ERCC4, ATAD3A, PSMA6, ARHGAP26, HEXD, PDIA3, TRAPPC2L, RNF126, RRAGA, SYPL1, PRKAR2A, GNB1, C1RL, TUFM, USP4, SLC9A8, MYCN, CRLF3, LINS1, SLC41A2, ENAH,
TPM2, ZNRF3, SLC71A3P, ERMAP, TRIP10, TMEM33, PRRT1, HPF1, FZD1, ENPP3, CCDC25, DYRK1B, NUMBL, ARL15, GPATCH4, ETV4, MORC3, GPATCH3, IQCB1, RHOF, MACIR, NHSL1, NHERF1, SLC16A7, CNNM2,
APEH, SPESP1, NDUFB10, KCTD12, ZNF416, POLR3G, NUP188, USP47, EMSY, THUMPD3, CFAP210, ZC3H4, IGFBP4, C1D, ATP6V0B, ARHGAP11B, BMP2K, LPIN2, KIF3A, TPD52L2, TP53INP1, OXR1, EIF2AK1, ZC3H14, PIWIL4,
NDUFB11, THUMPD1, EEF1B2, PSTK, PIH1D1, MAP4K4, H3C1, PRR12, IER3IP1, ZNF436, TRMT2A, YTHDF3, PTPN1, COG4, SMIM19, ASXL3, GAN, CCDC127, ZFAT, MCUB, RANGAP1, SVBP, TRNAU1AP, TMED10, BANP,
CNPY2, TYK2, CDK7, JUN, GTF2I, ACSL1, NAA60, HMGCS1, ZC3H18, NPL, ENTREP3, KMT5B, MAOA, ITPKA, BTRC, SNX27, WDR45B, CEP164, MTREX, TANGO2, CCDC102A, PEX3, ATP9B, PPAT, HSPH1,
PLXNC1, CDK4, HINT3, MAP4K1, MAEL, DUSP16, DOCK11, PPIH, PIERCE1, VPS37C, THAP12, RHOBTB2, PSMD11, KHDRBS3, ATP8B2, AIDA, ACHE, CCNG1, INTS9, COX7B, SRGAP2, CTR9, P2RX5, TWSG1, ZNF490,
TOP3B, POLR2F, ZNF280C, FBRS, ASMTL, MTMR3, RPS16, ADAM23, RFFL, LGALS8, LSM4, LHPP, C19orf73, VAV3, WNK1, KBTBD8, KLHDC1, TTC6, TFE3, AREG, WDR24, SPC24, FDXR, PKMYT1, EFCAB11,
DELE1, MORF4L2, SLC5A3, HM13, GLI4, UBC, KDM7A, SNAP29, CYP4V2, STAC, NUP107, DNPEP, ACSL3, CCDC82, PLEKHH3, HDAC4, SLC24A1, SRD5A3, SLC33A1, POU3F3, NIPSNAP1, NUDT2, TBX6, CACNA2D4, SPPL2B,
CENPS, PDP1, AVPI1, ALG10B, MINDY2, MRPL24, ALG1, UBR2, DPH6, ZNF260, EIF5A, ARG2, ACADS, GATA6, CMTM6, CEBPG, MRPL53, ZNF473, SETD1A, MAP2K1, RMDN2, TROAP, PAQR8, HELQ, CRELD2,
PSKH1, SRPRB, DNAJC18, ATRN, EXD1, GMEB2, MICU2, MRI1, MOSPD2, MRPS2, SCNM1, NCBP2AS2, ZFP36L2, ATPSCKMT, TARDBP, MID1, RUMY1, TMEM8B, ZNF782, DNAJB14, USP34, KRTCAP2, DPP10, ATF7-NPFF, CCDC24,
STX1A, PUS10, SBNO1, C4orf46, UQCRC1, NUBP1, RSBN1, REXO1, CAV2, FLII, NFKBIA, CDC42EP4, PRKAA1, SFXN4, MAPK1, METTL16, DOCK2, KAT8, DNAJC4, BRD3OS, PTPN11, DMAC2, ATRNL1, PUDP, NDUFB2,
FAM86C1P, SAP30BP, SERAC1, NSUN4, C1orf174, SLC2A4, MEF2A, TRIM4, NRL, PRMT7, PPP1R3E, E2F4, ID2, HMGB3, DNAJC27, FSTL3, IPO13, NRDC, AFG3L2, DGKE, BCDIN3D, KLHL7, ZNF799, ZNF639, SSBP1,
SANBR, PBK, PCYT2, PHF5A, GRWD1, COXFA4L3, CCNJ, MED13, ZNF367, COX7A2L, CACYBP, DUSP11, PPP2R3C, XBP1, DENND10, IL1RN, POFUT3, UBB, MT-ND1, SEMA3F, ATG4B, SLC36A4, AHI1, GMFG, METTL2B,
ITPR2, ZNF618, INPP5A, FZR1, SRGAP1, THBS4, IL27RA, CENPM, ERICH6, SNRPA, KCTD7, TFG, CNEP1R1, GATC, AKAP7, DUSP3, SUSD3, MAPK8IP3, CACNB3, NUDC, ARHGAP18, PDCD7, CAPNS1, REXO5, ANKRD13A,
OTULIN, TXNL1, SMARCAL1, RALGDS, CEP192, C9, LCLAT1, ZSCAN32, STX4, ZBTB7B, PTMA, MPDU1, CSTB, MISP3, TDRKH, YWHAE, SHQ1, CRAT, DAGLB, SBDS, TMEM39A, PROSER1, RPS4X, TARS1, KDM5C,
DEPTOR, IPPK, PLXNB1, PARD6B, TBC1D5, NUDT5, IER2, ALG14, ANKMY1, LPXN, AGK, CCNA2, PLCG1, IL12A, SEPHS1, ST3GAL2, CLTB, CYTH2, TRERF1, PURA, SEC13, RNF145, C6orf52, CDK5R1, PPP1R21,
SPHK2, TMEM205, BPHL, ABCA2, HIGD2B, CHERP, ZNF616, DBT, LAMTOR1, SFRP4, BAIAP3, EXT2, DBF4B, FNDC3A, PLRG1, CD9, TRMT1L, NDOR1, INO80E, CXXC5, AKAP17A, NEIL2, NELFB, DCAF8, NET1,
SREK1IP1, AP4E1, SDHD, DNAJC16, PSMD9, ASL, SLC7A7, PABPC4, GTPBP2, UQCRH, BCORL1, ETV5, PFKFB3, TOMM6, CABIN1, ELAVL1, TADA3, ZNF185, CPLANE2, PAK1IP1, MAPRE2, AMFR, MORF4L1, GCH1, GLE1,
TOP1MT, AK3, CS, PFN1, KMT5A, HJURP, KLHL25, ISOC2, HADH, TP53BP2, RPS9, HS3ST1, HLX, ZNF304, PTTG1, WDR47, NUMB, SPRED1, OIP5, ANKEF1, EIF2B5, BCL2L1, PNPLA8, TSTD3P, NOL7,
POMZP3, RAB11FIP2, OXSM, VDAC2, SH2D6, WDR74, TMEM164, DUSP14, CCNB1, IVD, UBIAD1, CLASRP, SLC12A6, HARBI1, MPND, RNF32, ZNF180, EPB41L2, GTF2F1, KTI12, GLRX5, HERPUD1, SAR1A, RFPL2, HSF1,
ZFTRAF1, DRG1, TCF25, NCSTN, RPS7, KRIT1, ECHDC3, PPP1R3D, GPR107, ZNF622, ADNP2, DGCR2, LRRC41, SPSB2, TAOK3, PLEKHM2, MRPL43, SETD9, RGS9, DNTTIP2, CARMIL1, YME1L1, NONO, NARF, ARHGAP1,
BCAT1, PTGS2, MECP2, RPL26L1, SPOP, MBTD1, TIMM44, MTCH2, ADAR, GINS2, INKA1, CHCHD5, E4F1, SSU72, CFAP263, TMEM43, IL10RB, NUDT19, MAU2, CENPS-CORT, WASHC3, RNGTT, SH3BP5, GATD1, ARMC6,
GIT2, CEP19, ZNF829, MTDH, YEATS2, HDHD2, ABHD6, NTMT1, NSD3, WWP1, TMEM259, TSPYL4, DHX35, SMPD1, PSMA7, ABHD3, ALDH4A1, GOLT1B, MSRA, TJAP1, TOX, CLK2, AGPAT2, TEP1, CINP,
ABCD1, TMEM214, TUBGCP6, KBTBD11, PSMD5, MAP3K10, TMEM250, IQCE, ADAM22, AAR2, TAOK1, GCSH, RNF185, MBD6, SMAD2, RLIG1, AKAP5, POMGNT2, TMEM126A, DDB2, SDCCAG8, KCMF1, WDR53, LRRC45, IDH2,
CTTN, UQCC3, SLC7A2, HDGF, MRPS12, ZNF181, FAM174C, GGCX, DIS3, PCYOX1, GPLD1, ERBIN, NAT14, BICD1, C7orf25, LRRK1, ACBD3, SOCS4, GANC, TSEN2, AP4B1, FAM43A, SUCLG2, TMEM260, TIMM10,
FOSL1, CC2D2B, TSC22D3, LDLRAD4, PCID2, ALKBH7, KLHDC2, TMX1, ZCCHC7, PARP2, MADCAM1, DHCR24, TOP2A, ZNF331, HMG20B, ILK, FAM133B, SF3B4, GLUL, NELFE, OGDH, PNRC2, BIVM, FKBP3, PHLPP1,
BRD7, MITF, ENKD1, KCNC3, NOB1, RERE, DNAJC28, COMT, S100A1, DGKH, ANKRD28, CLDND1, SMNDC1, TCTN1, CAMTA1, ALYREF, EP400P1, ZNF195, PPM1K, FBN1, NAA15, ELL2, THOP1, DRG2, ANKFY1,
RLIM, SLC4A8, SRXN1, WAC, HEMK2, GRHPR, EP300, ATP13A1, MTR, NAE1, GAS7, CDH2, HOOK3, RAB40C, MCM6, TXNDC17, SC5D, LCOR, HMGA1, KLF16, C12orf43, SPRYD4, CUL3, TBC1D13, DPM1,
ZNF461, ACTR1A, GNB4, RHOC, QTGAL, HNRNPR, SP8, ZHX2, EIF4EBP2, HASPIN, TBCB, SLC11A2, HTD2, SYS1-DBNDD2, RBM34, ABL1, PFDN2, ABHD18, QKI, XPC, RSL1D1, SH2D7, NUP62, EOLA1, ZWILCH,
FBXO7, TUT7, H2AC20, CWC15, GLS, COX6C, IDS, IPMK, LYL1, DLST, DENND2D, GMPPA, RPS24, ZNF32, ZMIZ1, DNAAF10, GEMIN2, DHRS1, ANKRD6, PCBP1, CHD7, ASAH2B, DDX21, DKC1, CRIP2,
GABPB2, INAVA, NAXD, WDR76, CNOT2, NUP205, NEDD8, MMD, UIMC1, COPZ2, WDFY3, RAD51D, MRPL54, TBCE, SPTAN1, POLR2J2, SNX30, LRRC8C, GORASP1, FAM222B, ATR, TSLIG2, ORMDL3, PPP2R3B, SLC27A4,
PLAG1, ZNF581, TRIP11, ANKRD34A, RHOQ, GPATCH2L, ZNF23, POP1, DMTN, STX5, FSIP1, SYAP1, FBXW7, PRDX6, CNDP2, NR4A1, PSRC1, POLR3GL, PSMD2, NAXE, HAX1, GINS3, LMAN1, MEPCE, CRTAP,
FHOD3, H2BC12, NDC80, SLC17A5, NEMF, DRC9, RPS6KA2, C5orf34, FAH, ZNF814, PEX5, SRBD1, SMG9, NDUFV1, CPSF4, ZNF470, MAGI1, SRSF11, NOC3L, SLC25A25, RABL6, PRKDC, MPHOSPH9, HOXA6, DYNC2H1,
FASTKD2, MED6, BCL2L12, AOPEP, MAP3K21, EMP3, PTPN4, ABCE1, RBM22, ZNF704, ARPC4, ZFAND1, COPE, LATS2, XRN1, MFSD6, MLH1, DENND1B, MED11, PRPF3, PLPP1, PSMA2, RILP, LDHA, RBBP4,
MIF, CYB5A, CENPN, PKIA, KATNB1, ZNF718, CENPI, ARMH4, TIMM23, LSM10, NAP1L4, ARID1B, NUP54, MTA2, ANAPC15, PSMA5, TMEM14B, ACTR8, TMEM248, DCTD, CHCHD4, REEP3, SEMA4C, MRTFB, GHR,
RNF19B, EDC4, NR3C1, SH3PXD2B, SLC25A16, SACK1G, MYL6B, MANBAL, RHEBL1, MISFA, MSANTD2, SLC25A26, SYNCRIP, NFATC3, DNAJC17, NHLRC3, TMEM128, ISCA2, SASS6, KCTD10, NUDT16L1, SKA3, RNF24, DEDD, LRRC63,
ATP6V0C, LRRK2, ERP44, MTM1, GPRC5C, BCAP29, HBS1L, SAYSD1, RPP14, ATAD3B, CHCHD6, EHMT1, RAP1GAP, RNASEH1, PTCD1, PPP3CA, PSME2, PNPLA6, NLRC5, AP2S1, RBBP7, TMED5, MYL11, CCT6B, SRFBP1,
BUB3, ADIPOR2, ZNF527, SENP8, MOB3C, FBXO21, TCOF1, NIPSNAP2, POLD1, ORC1, GPN1, KDM4A, GFUS, NOP14, FAAP20, LTBP3, SLC39A7, DGCR8, ETV6, PRDX3, ZNF16, BRD10, WWOX, WDR83OS, KDM6A,
MRPL40, MARK2, YARS1, MTA3, SUPT3H, TAS2R14, RTEL1, DNAJB6, MCCC1, UBE2E3, ABTB1, MYCBPAP, ZNF791, GSTA4, ZDHHC6, PRELID1, SF1, SOCS1, SELENON, CDC27, OPN3, EFL1, RBM42, MUL1, GOSR1,
DDX50, TSPO, DBP, ZSCAN31, CRK, UFM1, CDKN2A, MBP, FLVCR1, WRAP73, EWSR1, GOLIM4, AFG2B, PABIR3, PPIA, EEF1E1-BLOC1S5, MOSMO, RGS9BP, LRRC46, DIP2B, TPP2, SLC9B2, JARID2, SEC14L1, SYCE2,
EID1, SOD2, KIF15, YES1, PIP4K2B, RBM23, KLC4, RAD18, ZFX, SLC35F2, TAF4, POLR1B, NDUFC1, ARID4A, SLK, CDR2, RPS12, MAML1, EXOSC4, IMMP1L, TIMM17B, NDUFV2, SIPA1L3, HSPA9, WDFY2,
CENPA, BRF1, LRRC7, LIG4, PPIL2, LSM6, PIF1, APH1B, TWIST1, UBR3, SPATS2, FEN1, NAA38, ZFP82, PIGQ, TVP23B, AMER1, MRPL28, MMP24OS, MAP2K4, SQSTM1, ASB8, RPS29, HIBCH, ELMO2,
TXNDC9, ZNF548, IL12B, TAF6, POC1B, H2BC14, TAF1B, ABCG2, MRPL35, SKA1, VEGFA, OS9, TMEM80, HNRNPK, CDKN2C, BABAM1, NBPF9, PLEKHG2, PXDN, CREB3L2, ITPRIP, HSP90AB1, ACKR1, TET2, CSNK1D,
CAAP1, KCNK5, DNASE1, MOSPD3, SLC16A5, PLGRKT, MGA, NISCH, SLFN11, PGAM5, C1orf74, STRN, TRAM2, CHD8, PRDM11, NF2, NECAB3, RPF2, NRSN2, URM1, CILK1, SPG7, PITPNA, TPMT, MASTL,
MAPKAPK3, LSR, GLCCI1, CPT2, KANK2, KRT10-AS1, VPS4B, TRAF7, NTAN1, DYNLT2B, LCMT2, ZNF596, PPP2CB, COA4, SF3A1, GIPC2, STK17A, ZNF641, TBC1D2, HIRIP3, TRIM52, CCNDBP1, G6PC3, JAK2, DBR1,
MPHOSPH10, GNAQ, PDRG1, PRRG2, ZNF282, PANX1, IKZF1, CEP170, SLTM, ATP6V1E2, SAMM50, LNPEP, SPRTN, PARP6, WDR17, PPP1R12C, UBE2F, EIF2D, ARL2BP, MAPK6, ARSK, C2orf76, TP53I3, HIKESHI, RFX5,
DYNLRB1, CLOCK, CACUL1, SAP18, CNIH1, RFX7, TMTC4, MRPL20, RAB21, TASP1, ZNF563, NUDT17, POLR2A, TMEM160, BCAP31, AGFG1, CDKN1A, MEMO1, MAPK3, WASF1, H2AZ2, C9orf85, USP22, REEP6, ZNF487,
TRIR, TSPAN3, PAQR3, TICAM2, ZNF574, IFT20, BTBD6, MARCHF7, CD63, PAPSS2, ZNF804A, COA5, ACAT2, REL, SCAMP1, ANK1, ZNF598, NDUFAF6, MYSM1, DTNA, FAM110A, ZNF148, LIN52, C2, NDUFS3,
CCDC57, SPRED2, NHEJ1, ALDH16A1, ERMP1, UBXN8, TDP1, VPS33A, KLF3, YJU2, RICTOR, KIF11, ARRB2, DRAM2, TRANK1, GBA2, NEK11, RGL2, SZRD1, DUSP7, ISOC1, EXOC8, SCO1, FAM193B, LMO2

Transcription factor: CXXC1 (CXXC finger protein 1)
